Organism: Homo sapiens
Source: Enrichr library Rare Diseases AutoRIF ARCHS4 Predictions
Set type: genes associated with a disease
Resource: https://amp.pharm.mssm.edu/geneshot/

Genes (200):
HPX SURF4 HGFAC AFM ABCG8 PLEKHO2 ITIH1 ASGR2 HPD GLYCTK CHMP4B ANXA11 ENG P4HB GRN ADH6 PLXND1 SERPINA1 SLC38A10 TMBIM1 SERPIND1 TMEM63B ARHGEF10L MAPKAPK2 SEC16B
WDR81 CHPF2 CFI HDLBP SLC15A3 C1RL INF2 LRP5 SLC2A2 G6PC1 MLXIPL CPB2 ANPEP MBL2 FGG TMEM37 CTSZ SERPINA4 LRP1 F2 CYP2C9 NR1H4 GAA RAB5C C8B
TGOLN2 HNMT PRODH2 HPN SERPING1 C1S C4A RRBP1 HGD C1R HNF4A AMBP LASP1 CFB SQOR F11 ABCD1 ATRN OAF C5 APOC4-APOC2 PLXNB2 TSPAN4 SQSTM1 SLC12A4
MAT1A NDST1 MAN2B1 MYO1C NID1 SLC39A14 ACSM5 FTCD GJB1 FCGRT MVP SELENOP SAA4 C4B MST1 ARHGEF11 TMEM127 CTSA UGT2B7 ORM1 ALB SDF4 MMP14 SERPINC1 EPAS1
ACADVL C3 GRINA CTSB AGXT MGAT4B APOH SEC61A1 TMEM176A PLG NINJ1 TNFRSF1A FAM20C TF TNS3 BCL3 SDS PAH FGB FNDC3B PSAP RAB20 SLC39A7 ZDHHC5 POR
C1QC SERPINF2 CTSD NAGLU SBNO2 SLCO2B1 KHNYN SLC22A1 TBC1D2B LAMB2 GNS ASL PXDC1 NECTIN2 NUCB1 OGFR FURIN MOGS PC C8A ORM2 A2M ANG ALDH4A1 CEBPB
CERS2 APOC1 SLC38A3 TNIP1 ITIH4 STEAP3 C2 ITIH2 AOX1 CD68 CTSL NR1I2 SNX33 PCK2 ANGPTL3 LAMP1 RXRA VTN CREG1 SPSB1 TPCN1 FGA APOC3 IL13RA1 ACP2
C4BPA CTDSP1 UGT2B10 SRC CYP27A1 HEXB F7 OSGIN1 MGAT1 H6PD DRAM1 PROC TOM1 SLC16A3 SNX9 APOA5 ITIH3 OTC SPHK1 A1CF FGL1 LRP10 APOC2 EPHX1 HPR

Gene set: Hemochromatosis type 2
